InterPro Predicted Protein Domain Annotations
Organism: Homo sapiens
Source: Harmonizome
Protein domains predicted for gene products based on sequence similarity to known domain signatures

Psoriasis susceptibility 1 candidate 1: PSORS1C1
Centromere protein C/Mif2/cnp3: CENPC
DNA topoisomerase, type IIA-like domain: TOP2A, TOP2B
V-type ATP synthase catalytic alpha chain: ATP6V1A
Procalcitonin-like: CALCA, CALCB, IAPP
Sorting nexin-2: SNX2
Endoribonuclease YbeY: YBEY
Cytochrome C oxidase subunit II, transmembrane domain: MT-CO2
SCP2 sterol-binding domain: HSD17B4, HSDL2, SCP2, SCP2D1, STOML1
UPF0428 family: STEEP1
DNA polymerase epsilon subunit B, N-terminal: POLE2
Small-subunit processome, Utp11: UTP11
Inhibitor of growth protein 1: ING1
Vitamin D binding protein, domain III: GC
Cation-independent mannose-6-phosphate receptor: IGF2R
Dishevelled C-terminal: DVL1, DVL2, DVL3
Hydroxymethylglutaryl-CoA reductase, N-terminal: HMGCR
Lens fibre membrane intrinsic protein: LIM2
Tyrosine-protein kinase, insulin-like receptor: IGF1R, INSR, INSRR
Restriction endonuclease type II-like: ERCC1, ERCC4, FANCM, MGME1, MUS81
Lin-54 family: LIN54, TESMIN
Ribosomal protein/NADH dehydrogenase domain: MRPL43, MRPS25, NDUFA2
Cytochrome C oxidase, subunit VIIB, domain: COX7B, COX7B2
CC chemokine receptor like 1: ACKR4
N2227-like: CARNMT1
NOP5, N-terminal: NOP56, NOP58
Pre-rRNA-processing protein TSR2: TSR2
Transcription elongation factor Spt5: SUPT5H
Alpha-amylase, C-terminal all beta: AMY1A, AMY2A, AMY2B, GBE1
SAPAP family: DLGAP1, DLGAP2, DLGAP3, DLGAP4, DLGAP5
